Borjeson-Forssman-Lehmann syndrome
Rattus norvegicus, Rat Genome Database disease ontology annotations

An X-linked disease that is characterized by intellectual disability, truncal obesity, seizures, hypogonadism, developmental delay, distinctive facial features, tapered fingers and short toes and has material basis in X-linked recessive inheritance of mutations in the PHF6 gene.

Identifier: DOID:0050681
Synonyms: BFLS; BORJ; Borjeson syndrome; intellectual deficiency-epilepsy-endocrine disorders syndrome; mental deficiency, epilepsy and endocrine disorders; mental retardation, epilepsy, and endocrine disorder
Parent terms: is a syndromic X-linked intellectual disability; is a X-linked recessive disease; is a epilepsy; is a hypogonadism; is a syndrome; is a Growth Disorders; is a obesity
Evidence codes: ISO sequence orthology; ISS sequence or structural similarity

Genes annotated directly (1):
- Phf6 (PHD finger protein 6): ISO from CTD; ISO from OMIM; ISO from ClinVar PMID:12415272; 1 more
